tail-anchored membrane protein insertion into ER membrane
Xenopus tropicalis, Gene Ontology annotations

A process of protein insertion into the endoplasmic reticulum (ER) membrane in which a tail-anchored (TA) transmembrane protein is incorporated into an endoplasmic reticulum (ER) membrane. TA transmembrane protein, also named type II transmembrane proteins, contain a single C- terminal transmembrane region.

Identifier: GO:0071816
Synonyms: protein insertion of tail-anchored membrane proteins into ER membrane; tail-anchored membrane protein insertion into endoplasmic reticulum membrane; type II transmembrane protein insertion into ER membrane
Parent terms: is a protein insertion into ER membrane
Aspect: biological process
Evidence codes: IBA biological aspect of ancestor; IEA electronic annotation; ISS sequence or structural similarity

Genes annotated directly (3):
- emc2 (ER membrane protein complex subunit 2): acts upstream of or within, ISS | involved in, IBA
- get1 (guided entry of tail-anchored proteins factor 1): acts upstream of or within, IEA | involved in, IBA
- ubl4a (ubiquitin like 4A): acts upstream of or within, ISS | involved in, IBA

Genes annotated directly: acts upstream of or within, ISS (6):
emc10, emc4, emc6, emc7, get4, mmgt1

Genes annotated directly: involved in, IBA (5):
tmem111, camlg, emc3, emc9, emc8
